ITIH3 (Homo sapiens): relations recorded in MSigDB transcription factor motif sets

ITIH3 has its expression controlled by NR1H4; PAX4; SMAD3.